# increased cellular orotidine level

Organism: Schizosaccharomyces pombe
Source: PomBase single-locus phenotype annotations

A cell phenotype observed in the vegetative growth phase of the life cycle in which the amount of orotidine measured in a cell is higher than normal.

Genes whose perturbation gives this phenotype (1):
- ura4 (orotidine 5'-phosphate decarboxylase Ura4): ura4delta (deletion, Substance quantification) PMID:23555823

Identifier: FYPO:0002868
Synonyms: increased cellular orotidine level during vegetative growth
Parent terms: is a increased level of substance in cell during vegetative growth
